Term: myeloid and lymphoid neoplasms with eosinophilia and abnormalities of PDGFRA, PDGFRB, and FGFR1
Species: Homo sapiens
Database: DISEASES (Jensen lab), knowledge channel; confidence from 1 to 5
Description: A myeloid neoplasm that is characterized by the formation of abnormal fusion genes that encode constitutively activated tyrosine kinases.
Identifier: DOID:0080164
Synonyms: Myeloid and lymphoid neoplasms with eosinophilia and abnormalities of platelet-derived growth factor receptor alpha (PDGFRA), platelet-derived growth factor receptor beta (PDGFRB), and fibroblast growth factor receptor-1 (FGFR1) are a group of hematologic neoplasms; Myeloid and Lymphoid Neoplasms with Eosinophilia and Rearrangement of PDGFRA, PDGFRB, or FGFR1, or with PCM1-JAK2
Parent terms: is a myeloid neoplasm
Child terms with annotated genes: myeloid and lymphoid neoplasms associated with PDGFRA rearrangement (2)

Genes annotated directly (2):
- FIP1L1 (factor interacting with PAPOLA and CPSF1): confidence 5, MedlinePlus
- PDGFRA (platelet derived growth factor receptor alpha): confidence 5, MedlinePlus
